GO term: L-leucine:2-oxoglutarate transaminase activity
Species: Xenopus tropicalis
Database: Gene Ontology annotations
Description: Catalysis of the reaction:L-leucine + 2-oxoglutarate = 4-methyl-2-oxopentanoate + L-glutamate.
Identifier: GO:0052654
Synonyms: L-leucine aminotransferase activity; L-leucine-2-oxoglutarate transaminase activity
Parent terms: is a branched-chain-amino-acid:2-oxoglutarate transaminase activity
Aspect: molecular function
Evidence codes: IBA biological aspect of ancestor

Genes annotated directly (2):
- bcat1 (branched chain amino-acid transaminase 1, cytosolic): enables, IBA
- bcat2 (branched chain amino-acid transaminase 2, mitochondrial): enables, IBA
